Disease: epidermolytic hyperkeratosis 1
Species: Rattus norvegicus
Database: Alliance of Genome Resources disease annotations
Description: An epidermolytic hyperkeratosis that is characterized in adulthood by warty flexural hyperkeratosis with fewer erosions and blisters and that usually presents at birth with erythema and blistering and that has material basis in heterozygous mutation in the keratin-1 gene (KRT1) on chromosome 12q13.
Identifier: DOID:0081358
Synonyms: EHK1
Parent terms: is a autosomal dominant disease; is a epidermolytic hyperkeratosis
Evidence codes: IEA electronic annotation

Associated genes (1):
- Krt1 (keratin 1): implicated via orthology, IEA based on KRT1 (Hsa)
